# Ssrp1 (structure specific recognition protein 1) (part 2 of 2)

Organism: Mus musculus
Source: TFLink, small- and large-scale evidence

Targets, continued:
Mpst, Mpzl1, Mras, Mre11a, Mrgprg, Mri1, Mro, Mroh1, Mroh4, Mroh7, Mrpl1, Mrpl14, Mrpl15, Mrpl18, Mrpl19, Mrpl2, Mrpl20, Mrpl30, Mrpl34, Mrpl45, Mrpl46, Mrpl48, Mrpl49, Mrpl51, Mrpl52,
Mrpl53, Mrpl57, Mrps10, Mrps14, Mrps15, Mrps16, Mrps18b, Mrps23, Mrps27, Mrps34, Mrps35, Mrps6, Mrps7, Mrrf, Mrtfa, Mrtfb, Mrto4, Msantd3, Msh2, Msh3, Msh4, Msi1, Msi2, Msl1, Msl2,
Mst1r, Msto1, Mt-Cyb, Mta2, Mta3, Mtarc1, Mtcl1, Mtcl2, Mtdh, Mterf2, Mterf4, Mtf2, Mtfmt, Mtfr1l, Mtg1, Mthfd1l, Mthfd2, Mthfsd, Mtif2, Mtmr10, Mtmr12, Mtmr14, Mtmr3, Mtmr4, Mtnap1,
Mtnd1, Mtnd2, Mtnd5, Mtnd6, Mtor, Mtss1, Mtss2, Mtus1, Mtus2, Mtx1, Muc13, Mul1, Mvb12a, Mxd1, Myadm, Myb, Mybbp1a, Mybl2, Mycbp, Mycn, Myh10, Myh13, Myh14, Myl12a, Myl12b,
Myl3, Mynn, Myo10, Myo18a, Myo19, Myo1f, Myo7a, Myof, Myrf, Mzf1, N4bp1, N4bp2l1, Naa12, Naa15, Naa20, Naa35, Naa38, Naa50, Naa60, Nab1, Nabp2, Nacc2, Nadk, Nadk2, Nagpa,
Nanog, Nanos3, Napa, Napg, Nasp, Nat10, Nav1, Nav2, Nbas, Nbeal1, Nbeal2, Nbr1, Ncapd2, Ncaph, Ncbp1, Ncdn, Nck2, Nckap1, Nckap5l, Ncoa2, Ncoa5, Ncor2, Ncr1, Ncs1, Nde1,
Ndfip2, Ndor1, Ndrg3, Ndufa10, Ndufa12, Ndufa9, Ndufab1, Ndufaf2, Ndufb11b, Ndufb5, Ndufb8, Ndufs2, Ndufs7, Necab2, Necap2, Nectin3, Nectin4, Nedd4l, Neil3, Nek1, Nek11, Nek2, Nek6, Nek7, Nell2,
Nemp1, Nemp2, Nenf, Neu2, Neurl1b, Neurl4, Nexn, Nf1, Nf2, Nfam1, Nfat5, Nfe2l1, Nfia, Nfic, Nfkb1, Nfkbid, Nfs1, Nfxl1, Nfyb, Nfyc, Ngly1, Ngp, Nhlrc1, Nhlrc3, Nhp2,
Niban2, Nicol1, Nid2, Nin, Ninj1, Ninl, Nip7, Nipbl, Nipsnap1, Nipsnap3b, Nkapd1, Nkapl, Nkiras2, Nktr, Nkx2-2, Nle1, Nlgn2, Nlrx1, Nmd3, Nme1, Nme3, Nme6, Nmnat2, Nmrk1, Nmt1,
Noa1, Noc2l, Noc4l, Nol3, Nol4l, Nono, Nop10, Nop2, Nopchap1, Nos1ap, Nos2, Nosip, Notch4, Notum, Nova2, Nox4, Npas1, Npcd, Npdc1, Npepl1, Nphp4, Nploc4, Npnt, Nppb, Npr1,
Nprl2, Nprl3, Nptn, Nptx2, Npy1r, Nr1h2, Nr2c2, Nr2f1, Nr2f6, Nr4a1, Nr4a2, Nradd, Nras, Nrbf2, Nrbp2, Nrp1, Nrros, Nrtn, Nrxn1, Nrxn2, Nsd2, Nsmaf, Nsmce4a, Nsun4, Nsun6,
Nt5c2, Nt5c3, Nt5c3b, Nt5dc1, Nt5el, Nt5m, Ntng2, Ntrk1, Ntsr1, Nuak1, Nuak2, Nubp1, Nubpl, Nucleolin, Nudc, Nudcd2, Nudt1, Nudt16l1, Nudt21, Nudt22, Nudt8, Nudt9, Nufip1, Nufip2, Numb,
Numbl, Nup205, Nup35, Nup54, Nup88, Nupr2, Nus1, Nusap1, Nxn, Nxpe3, Oacyl, Oas2, Oaz1, Obsl1, Oc90, Odad4, Odf2l, Ofd1, Oga, Ogfod1, Ogfod3, Ogfrl1, Ogg1, Oip5, Olfm1,
Olfml2a, Olfml3, Opa3, Or2y12, Or4d6, Or5au1, Or5b107, Or7g31, Or8b12i, Orc1, Orc5, Os9, Osbpl10, Osbpl1a, Osbpl5, Osbpl8, Osbpl9, Oscar, Osgep, Osgin2, Ostf1, Otop2, Otop3, Otos, Otub1,
Otud4, Otud5, Otud7b, Oxld1, Oxr1, Oxsr1, P2rx2, P2rx4, P2ry12, P2ry2, P3h1, P4ha1, P4ha2, P4ha3, P4hb, P4htm, Pabpc1, Pabpc4, Pabpn1, Pacs2, Padi2, Pafah1b1, Pafah1b3, Paip1, Paip2,
Pak1, Pak1ip1, Pak2, Pak6, Pakap, Palb2, Pald1, Palld, Palm, Palm3, Pals2, Pam16, Pan3, Pank2, Paox, Papolg, Papss1, Paqr9, Pard3, Pard3b, Pard6a, Parl, Parp14, Parp3, Parvb,
Patz1, Pawr, Pax2, Pax6, Paxbp1, Pbld1, Pbld2, Pbrm1, Pbx2, Pbx3, Pcbd2, Pcbp1, Pcdh15, Pcdh17, Pcdh8, Pcdhb11, Pcdhb2, Pcdhb21, Pcdhga11, Pcdhgc3, Pced1a, Pcgf1, Pcgf2, Pcgf6, Pcmt1,
Pcmtd1, Pcna, Pcolce, Pcsk4, Pcsk6, Pdcd11, Pdcd2l, Pdcd5, Pdcd6ip, Pdcl2, Pdcl3, Pde11a, Pde1b, Pde3b, Pde4a, Pde4d, Pde4dip, Pde7a, Pdgfa, Pdhb, Pdia2, Pdia6, Pdik1l, Pdk1, Pdk2,
Pdp1, Pdp2, Pdpk1, Pds5a, Pds5b, Pdzd2, Pea15a, Pear1, Peds1, Peli1, Pelp1, Pemt, Per1, Perp, Pex11b, Pex13, Pex16, Pex19, Pex26, Pex5, Pex6, Pfas, Pfdn5, Pfkfb2, Pfkm,
Pfkp, Pfn2, Pfn4, Pgam1, Pgap2, Pgbd5, Pgc, Pgghg, Pgm2, Pgm2l1, Pgs1, Phactr2, Phax, Phb1, Phc2, Phf10, Phf20, Phf20l1, Phf21a, Phf21b, Phf23, Phf24, Phlda1, Phlda2, Phospho1,
Phospho2, Phpt1, Phrf1, Phtf1, Phtf2, Phyhipl, Pi4ka, Pi4kb, Pianp, Pias2, Pias3, Pibf1, Picalm, Pick1, Pid1, Piezo1, Pigf, Pigg, Pigl, Pign, Pigo, Pigp, Pigq, Pigw, Pigx,
Pigyl, Pih1d2, Pik3c2a, Pik3ca, Pik3cd, Pik3r5, Pin1, Pink1, Pip4k2a, Pip4k2b, Pip4k2c, Pip5k1c, Pip5kl1, Pisd, Pithd1, Pitpnb, Pitpnc1, Pitpnm1, Piwil4, Pja2, Pjvk, Pkd1l1, Pkd2, Pkig, Pkn2,
Pknox1, Pkp3, Pkp4, Pla2g12a, Pla2g3, Pla2g5, Plag1, Plagl1, Plagl2, Plb1, Plbd1, Plcb2, Plcb3, Plcb4, Plcd1, Plcd3, Plcg1, Plcl2, Plcxd1, Plcxd2, Pld2, Pld6, Plec, Plekha1, Plekha4,
Plekha6, Plekha7, Plekhb1, Plekhf1, Plekhg2, Plekhg4, Plekhg5, Plekhh1, Plekhh2, Plekhm3, Plekho1, Plekho2, Plgrkt, Plin2, Plk2, Plod3, Plpp7, Pls1, Plxna2, Plxnb1, Plxnc1, Pm20d2, Pmm1, Pmpca, Pmpcb,
Pms1, Pmvk, Pnisr, Pnkd, Pnliprp2, Pnma1, Pnpt1, Pnrc1, Pnrc2, Poc1b, Podn, Podnl1, Podxl2, Pofut1, Pofut4, Poglut3, Polb, Pold1, Pold2, Pold3, Poldip3, Pole, Polg, Polh, Poli,
Polq, Polr1c, Polr1d, Polr1f, Polr2a, Polr2b, Polr2h, Polr2m, Polr3c, Pomgnt1, Pomp, Pop5, Pop7, Por, Pou2f1, Pou2f2, Pou3f2, Pou6f1, Ppan, Ppara, Ppat, Ppcs, Ppfia3, Ppfibp1, Ppil1,
Ppip5k1, Ppm1d, Ppm1e, Ppm1m, Ppp1ca, Ppp1cb, Ppp1cc, Ppp1r10, Ppp1r11, Ppp1r12b, Ppp1r12c, Ppp1r13b, Ppp1r14a, Ppp1r14b, Ppp1r15a, Ppp1r16b, Ppp1r18, Ppp1r1a, Ppp1r1b, Ppp1r2, Ppp1r21, Ppp1r26, Ppp1r35, Ppp1r36dn, Ppp1r9b,
Ppp2r2d, Ppp2r3d, Ppp2r5a, Ppp2r5d, Ppp2r5e, Ppp3cb, Ppp4r4, Ppp6r1, Pradc1, Prc1, Prcd, Prdm11, Prdm15, Prdm16, Prdm5, Prdx1, Prdx5, Prdx6, Prelid3b, Prep, Prepl, Prickle1, Prickle4, Prim1, Prkag1,
Prkag2, Prkar1b, Prkar2b, Prkcb, Prkcd, Prkcg, Prkcq, Prkcz, Prkd3, Prmt3, Procr, Prom1, Proser1, Prpf19, Prpf3, Prpf31, Prpf38b, Prpf40a, Prpf40b, Prpf4b, Prpsap2, Prr14, Prr14l, Prr5, Prrc2b,
Prrg2, Prrg4, Prss36, Prx, Psat1, Psd3, Psg16, Psma3, Psma7, Psmb2, Psmb5, Psmc2, Psmc3ip, Psmc5, Psmd12, Psmd13, Psmd6, Psme1, Psme2, Psmg1, Psmg2, Psors1c2, Psph, Ptbp1, Ptbp2,
Ptbp3, Ptcd3, Ptch2, Ptdss1, Pter, Ptges, Ptges2, Ptges3l, Ptgfrn, Pthlh, Ptpa, Ptpdc1, Ptpn11, Ptpn12, Ptpn18, Ptpn21, Ptpn22, Ptpn23, Ptpn6, Ptpra, Ptprg, Ptprk, Ptprm, Ptprn2, Ptprs,
Ptrh2, Pts, Pttg1ip, Pum1, Purg, Pus1, Pus10, Pus3, Pus7, Pvr, Pwwp2a, Pwwp2b, Pxk, Pxmp2, Pxn, Pxylp1, Pycr2, Pygl, Pygm, Pygo2, Qki, Qng1, Qrich1, Qrsl1, Qser1,
Qtman, R3hcc1l, R3hdm4, Rab11a, Rab11fip2, Rab11fip4, Rab12, Rab13, Rab14, Rab17, Rab1a, Rab27a, Rab29, Rab2b, Rab31, Rab34, Rab3d, Rab3gap2, Rab5b, Rab5if, Rab6a, Rab6b, Rab7, Rab8a, Rabep1,
Rabgap1, Rabgef1, Rabif, Rabl6, Rac1, Rac3, Rad1, Rad23b, Rad51c, Rad54b, Rad54l2, Rad9b, Raet1d, Raet1e, Raf1, Rai14, Rala, Ralgds, Ralgps1, Ralgps2, Raly, Ramacl, Ran, Ranbp1, Ranbp10,
Ranbp17, Rap1gap, Rap2a, Rapgef1, Rapgefl1, Raph1, Rara, Rarb, Rarg, Rarres2, Rars1, Rasal2, Rasal3, Rasd2, Rasgrf2, Rasgrp2, Rasl10b, Rasl11a, Rassf10, Rassf7, Raver2, Rb1, Rbak, Rbbp4, Rbfox3,
Rbl1, Rbl2, Rbm15, Rbm18, Rbm19, Rbm20, Rbm33, Rbm38, Rbm43, Rbm45, Rbm46, Rbm6, Rbm8a, Rbms1, Rbpj, Rbpms, Rbpms2, Rbsn, Rcan1, Rcbtb1, Rcbtb2, Rcl1, Rcor1, Rcor2, Rcor3,
Rcsd1, Rcvrn, Rdh10, Rdh12, Rdh13, Rdh5, Rdm1, Recql, Recql4, Recql5, Reep2, Reep6, Relch, Rell2, Ren1, Rer1, Resf1, Rest, Retreg2, Retreg3, Rev1, Rev3l, Rex2, Rexo5, Rffl,
Rflnb, Rfx1, Rfx3, Rfx6, Rfx7, Rfx8, Rfxap, Rgl1, Rgma, Rgp1, Rgs10, Rgs22, Rgs3, Rgs5, Rhbdd2, Rhbdd3, Rhbdf1, Rhbdl1, Rhno1, Rhoa, Rhobtb1, Rhot1, Rhot2, Rhou, Rhpn1,
Ric1, Ric3, Rictor, Rif1, Rilpl2, Rimkla, Rims2, Rims3, Rims4, Rin3, Riox2, Ripk1, Ripk3, Rlbp1, Rln3, Rmnd5a, Rmnd5b, Rmp64, Rnasek, Rnd2, Rnf10, Rnf111, Rnf115, Rnf128, Rnf130,
Rnf138, Rnf145, Rnf149, Rnf157, Rnf167, Rnf170, Rnf19a, Rnf19b, Rnf207, Rnf208, Rnf215, Rnf216, Rnf227, Rnf25, Rnf31, Rnf38, Rnf4, Rnf6, Rnf7, Rnf8, Rnft2, Rnpc3, Rnpep, Rnpepl1, Rock2,
Rom1, Romo1, Ror2, Rorb, Rpa1, Rpe, Rpf1, Rpl10, Rpl12, Rpl13, Rpl13a, Rpl17, Rpl18, Rpl21, Rpl22, Rpl26, Rpl27, Rpl29, Rpl3, Rpl31, Rpl36a, Rpl37a, Rpl38, Rpl4, Rpl5,
Rpn2, Rpp30, Rprd1b, Rprm, Rps15, Rps19bp1, Rps26, Rps27, Rps29, Rps3, Rps6ka1, Rps6kb1, Rps6kb2, Rps8, Rps9, Rptor, Rragc, Rragd, Rras2, Rrbp1, Rrm2, Rrn3, Rrp1b, Rrp7a, Rrp9,
Rsad1, Rskr, Rslcan18, Rsph3b, Rspo3, Rtca, Rtcb, Rtf2, Rtn4, Rtn4ip1, Rtn4r, Rtn4rl2, Rubcn, Rufy2, Rufy3, Rundc1, Rundc3a, Runx1t1, Rusc2, Rwdd3, Rxfp2, Rxra, Rxrb, Rybp, Ryk,
S100a1, S100a13, S100a14, S100a6, S100pbp, S1pr1, S1pr2, Sack1d, Sack1e, Sack1f, Sack1h, Sacm1l, Safb, Safb2, Sall2, Sall3, Sall4, Samd1, Samd13, Samd14, Samd15, Samd8, Samhd1, Samtor, Sanbr,
Saraf, Sarnp, Sart1, Sart3, Satb1, Sav1, Saxo2, Scaf8, Scamp1, Scap, Scarb1, Scd2, Scfd1, Scg3, Schip1, Scin, Sclt1, Scmh1, Scn1b, Scn3a, Scn8a, Scp2, Scrib, Scrt1, Scube2,
Scx, Sdad1, Sdc1, Sdc3, Sdccag8, Sde2, Sdha, Sdhaf2, Sdk1, Sdk2, Sdr9c7, Sec11a, Sec23b, Sec24a, Sec24b, Sec24c, Sec24d, Sec31b, Sec61a1, Sec61a2, Sec61b, Sec61g, Sec63, Selenoo, Sema3f,
Sema4b, Sema5b, Sema6b, Sema6c, Sema6d, Senp1, Senp2, Sephs1, Sephs2, Septin10, Septin11, Septin2, Septin7, Septin9, Serf2, Sergef, Serhl, Serpina3a, Serpine3, Sertad2, Sertad4, Sesn1, Sesn3, Setbp1, Setd1b,
Setd5, Setd6, Setd7, Setdb2, Sf1, Sf3a2, Sf3a3, Sf3b1, Sf3b2, Sf3b6, Sfi1, Sfmbt1, Sfrp2, Sfrp4, Sfswap, Sft2d2, Sfxn2, Sfxn5, Sgcd, Sgf29, Sgip1, Sgms1, Sgo1, Sgpl1, Sgsh,
Sh2b2, Sh2b3, Sh2d3c, Sh2d5, Sh3bgrl2, Sh3bgrl3, Sh3bp2, Sh3glb1, Sh3pxd2a, Sh3rf1, Shank1, Shank2, Shank3, Sharpin, Shb, Shbg, Shf, Shisa7, Shisal1, Shld2, Shmt1, Shprh, Shroom3, Shroom4, Siae,
Siah1a, Sidt2, Siglecl2, Sigmar1, Sik3, Sin3a, Sinhcaf, Sipa1, Sipa1l3, Siral2, Sirt3, Sirt7, Six1, Six4, Six5, Six6, Ska1, Ska3, Ski, Skil, Skp2, Slain1, Slain2, Slc12a2, Slc12a5,
Slc13a3, Slc15a3, Slc15a4, Slc16a6, Slc17a6, Slc19a2, Slc1a5, Slc1a7, Slc22a21, Slc22a4, Slc24a3, Slc25a1, Slc25a10, Slc25a11, Slc25a14, Slc25a15, Slc25a17, Slc25a25, Slc25a29, Slc25a30, Slc25a34, Slc25a45, Slc26a11, Slc26a3, Slc27a3,
Slc28a1, Slc29a1, Slc2a1, Slc2a3, Slc2a5, Slc2a8, Slc30a6, Slc31a1, Slc32a1, Slc33a1, Slc35a3, Slc35a5, Slc35c1, Slc35e1, Slc35g1, Slc35g2, Slc38a10, Slc38a7, Slc39a11, Slc39a13, Slc39a14, Slc39a7, Slc39a9, Slc3a1, Slc43a2,
Slc43a3, Slc44a1, Slc45a3, Slc45a4, Slc48a1, Slc4a11, Slc4a3, Slc4a4, Slc50a1, Slc5a3, Slc5a5, Slc5a8, Slc60a2a, Slc66a1, Slc66a2, Slc68a2, Slc6a12, Slc6a15, Slc6a16, Slc6a17, Slc6a21, Slc6a7, Slc6a8, Slc6a9, Slc72a1,
Slc75a1, Slc7a1, Slc7a2, Slc7a3, Slc7a4, Slc7a5, Slc7a7, Slc8a2, Slc8b1, Slc9a8, Slc9b2, Slfn4, Slpi, Slx1b, Slx4ip, Smad1, Smad2, Smad5, Smad7, Smagp, Smap2, Smarcd1, Smarcd3, Smarce1, Smchd1,
Smg7, Smg9, Smim11, Smim14, Smim19, Smim30, Smim41, Smpd2, Smpd4, Smtnl2, Smyd3, Snai1, Snai3, Snap23, Snap91, Snapc3, Snapc5, Snf8, Snhg16, Snip1, Snph, Snrnp27, Snrnp35, Snrnp70, Snrpa,
Snrpd3, Snrpf, Snx1, Snx10, Snx11, Snx13, Snx16, Snx17, Snx2, Snx31, Snx5, Snx6, Snx9, Soat1, Socs1, Socs2, Socs3, Socs4, Socs5, Socs7, Son, Sord, Sorl1, Sos2, Sowahb,
Sowahc, Sox12, Sp1, Sp100, Sp3, Sp4, Spaca6, Spaca7b, Spag16, Spag5, Sparc, Spata13, Spata17, Spata22, Spata3, Spata31f3, Spata33, Spata6, Spc24, Spc25, Spcs3, Spdya, Spdye4a, Spdye4b, Specc1,
Spef1, Spg7, Sphk2, Sphkap, Spice1, Spmip7, Spo11, Spock1, Spr, Spred1, Spred3, Spring1, Sprtn, Spry1, Spry2, Spryd3, Spsb1, Spsb4, Sptb, Sptbn4, Sptssa, Sqle, Sqor, Sra1, Srcap,
Srcin1, Srd5a3, Srebf2, Srek1ip1, Srf, Srm, Srp19, Srp68, Srp72, Srpk1, Srpk2, Srpra, Srrm2, Srsf1, Srsf11, Srsf3, Srsf4, Srsf6, Srxn1, Ss18l1, Ssbp3, Ssc4d, Ssh2, Ssr2, Sstr2,
Ssu2, Ssx2ip, St13, St14, St3gal4, St3gal5, St6galnac2, St6galnac6, St8sia1, St8sia6, Stag1, Stam, Stard3, Stard3nl, Stard5, Stard6, Stard7, Stat5a, Stat5b, Stat6, Stau1, Stau2, Steap1, Stim1, Stim2,
Stk10, Stk17b, Stk24, Stk25, Stk31, Stk36, Stk38, Stk39, Stmn1, Stmn2, Stn1, Stoml2, Ston2, Stox1, Stox2, Stpg2, Stt3b, Stum, Stx12, Stx17, Stx18, Stx1a, Stx1b, Stx2, Stx4a,
Stx5a, Stx6, Stxbp4, Stxbp6, Sub1, Suco, Suds3, Sufu, Sugp1, Sugp2, Sult2a4, Sult2b1, Sult6b1, Sumo1, Sumo2, Sumo3, Sun1, Sun2, Suox, Supt16, Svil, Svop, Swi5, Sycp2, Syde2,
Syk, Syncrip, Syne2, Syngr1, Synj1, Synj2bp, Synpo2, Synrg, Sypl1, Sys1, Syt1, Syt14, Syt15, Syt2, Syt6, Syt7, Taar2, Tab2, Tacc3, Taf10, Taf11, Taf12, Taf15, Taf1a, Taf3,
Taf4, Taf8, Tafa5, Tagln2, Tanc1, Tanc2, Taok1, Taok2, Tarbp1, Tardbp, Tars3, Tas1r2, Tasor, Tbata, Tbc1d1, Tbc1d10b, Tbc1d10c, Tbc1d13, Tbc1d14, Tbc1d15, Tbc1d2, Tbc1d20, Tbc1d22b, Tbc1d30, Tbc1d7,
Tbc1d8, Tbc1d9, Tbc1d9b, Tbcd, Tbcel, Tbl1xr1, Tbrg4, Tbx21, Tbx4, Tcea2, Tcf21, Tcf23, Tcf3, Tcf4, Tcf7, Tcfl5, Tcl1, Tcp11l1, Tcta, Tead3, Tecr, Tedc1, Tef, Telo2, Tenm3,
Tent2, Tent4a, Tent5c, Tepsin, Terf2, Tesk1, Tesmin, Tet1, Tex14, Tex15, Tex261, Tex264, Tfap2c, Tfdp2, Tfeb, Tfg, Tfpt, Tfrc, Tg, Tgfb1, Tgfbrap1, Tgif2, Tgs1, Th, Thada,
Thap12, Thap4, Thap7, Thbs3, Thg1l, Thop1, Thpo, Thra, Thsd4, Thumpd3, Thyn1, Tia1, Tiam1, Ticrr, Timeless, Timm10, Timm10b, Timm21, Timm22, Timm50, Timmdc1, Tiparp, Tirap, Tjap1, Tjp1,
Tjp2, Tle1, Tle3, Tle6, Tlk1, Tlk2, Tm2d2, Tm4sf5, Tm6sf2, Tm7sf3, Tma16, Tmc6, Tmc7, Tmc8, Tmed2, Tmed6, Tmed7, Tmem109, Tmem115, Tmem126a, Tmem126b, Tmem131, Tmem135, Tmem141, Tmem150a,
Tmem150b, Tmem154, Tmem158, Tmem161a, Tmem161b, Tmem165, Tmem168, Tmem169, Tmem174, Tmem183a, Tmem184b, Tmem190, Tmem191, Tmem198, Tmem200b, Tmem202, Tmem203, Tmem208, Tmem214, Tmem215, Tmem217, Tmem221, Tmem229b, Tmem234, Tmem240,
Tmem245, Tmem248, Tmem256, Tmem260, Tmem33, Tmem39a, Tmem39b, Tmem42, Tmem50a, Tmem51, Tmem59l, Tmem60, Tmem62, Tmem63b, Tmem63c, Tmem68, Tmem80, Tmem82, Tmem87b, Tmem88, Tmem89, Tmem97, Tmie, Tmprss12, Tmprss4,
Tmtc2, Tnfaip1, Tnfaip2, Tnfaip6, Tnfrsf13c, Tnfrsf14, Tnfrsf19, Tnfrsf22, Tnfrsf26, Tnfrsf9, Tnfsf12, Tnfsfm13, Tnip1, Tnip2, Tnks2, Tnnc2, Tnni3, Tnnt1, Tnpo1, Tnrc18, Tnrc6c, Tns1, Tns4, Tob1, Tollip,
Tom1, Tomm20l, Tomm22, Tomm34, Tomt, Top3a, Top6bl, Topaz1, Topbp1, Tor1aip1, Tor1aip2, Tor2a, Tor3a, Tox3, Tox4, Tpd52, Tpgs1, Tpgs2, Tpm1, Tpm3, Tpra1, Tpt1, Tpx2, Traf1, Traf2,
Traf3, Traf3ip2, Traf5, Traf6, Traf7, Traip, Traj52, Traj59, Trak2, Tram1l1, Trap1, Trappc13, Trappc14, Trappc2l, Trappc5, Trav2, Triap1, Trim14, Trim17, Trim2, Trim23, Trim24, Trim26, Trim28, Trim3,
Trim37, Trim39, Trim41, Trim44, Trim46, Trim47, Trim6, Trim63, Trim7, Trim8, Triobp, Trmt10b, Trmt112, Trmt13, Trmt1l, Trmt2a, Trmt44, Trmt6, Trmu, Trnau1ap, Troap, Trp53bp1, Trp53rka, Trpc4ap, Trpm2,
Trpm3, Trpm7, Trps1, Trpt1, Tsc22d1, Tsc22d2, Tsc22d4, Tsg101, Tsga10, Tshz1, Tsnax, Tsnaxip1, Tspan1, Tspan12, Tspan13, Tspan17, Tspan2, Tspan33, Tsr3, Tssk3, Tst, Tstd2, Ttbk2, Ttc14, Ttc17,
Ttc23, Ttc28, Ttc34, Ttc39a, Ttc4, Ttc41, Ttc6, Ttc7b, Ttc9b, Ttc9c, Ttf1, Tti1, Ttk, Ttl, Ttll11, Ttll13, Ttll7, Ttpal, Ttyh3, Tuba1a, Tuba1b, Tubb4b, Tubb5, Tubd1, Tubg1,
Tubgcp4, Tulp2, Tulp4, Tunar, Tusc2, Tut4, Txndc16, Txndc17, Txndc9, Txnl4a, Txnrd2, Tyms, Tyw3, Tzmp1, U2af2, Uap1l1, Uba6, Uba7, Ubald1, Ubald2, Ubap2, Ubap2l, Ubash3b, Ubc, Ube2b,
Ube2d2b, Ube2e1, Ube2e2, Ube2e3, Ube2f, Ube2h, Ube2j2, Ube2k, Ube2m, Ube2q2, Ube2s, Ube2v1, Ube2w, Ube2z, Ube3b, Ube3c, Ube4a, Ube4b, Ubfd1, Ubiad1, Ubl3, Ubl7, Ubn1, Ubn2, Ubqln1,
Ubqln4, Ubr4, Ubtd2, Ubxn11, Ubxn2a, Ubxn6, Ubxn8, Uchl3, Uck1, Ucn, Ucp3, Ufd1, Ugcg, Ugt8a, Uhmk1, Uhrf1, Uimc1, Ulk1, Umodl1, Unc5a, Unc5b, Unc5cl, Unc80, Unc93b1, Ung,
Unk, Unkl, Upf1, Upf2, Upf3a, Upp1, Uqcc1, Uqcc4, Uqcrb, Uqcrh, Urgcp, Urm1, Urod, Use1, Usf1, Usf2, Uso1, Usp10, Usp25, Usp30, Usp32, Usp34, Usp36, Usp37, Usp4,
Usp45, Usp48, Usp5, Usp53, Usp6nl, Usp8, Utp25, Utp6, Uts2r, Uvssa, Uxt, Vamp1, Vamp2, Vamp4, Vangl1, Vangl2, Vars1, Vash1, Vasp, Vav2, Vav3, Vax2, Vcpip1, Vegfc, Vezf1,
Vgll3, Vkorc1l1, Vma22, Vmn1r192, Vmn1r220, Vmp1, Vps13b, Vps13d, Vps16, Vps26a, Vps26c, Vps28, Vps29, Vps35l, Vps36, Vps37c, Vps37d, Vps4b, Vps50, Vps54, Vps8, Vps9d1, Vsir, Vsnl1, Vstm2a,
Vti1a, Vti1b, Vtn, Wac, Wapl, Wars2, Wasf1, Wasf2, Washc1, Washc2, Wbp4, Wdfy1, Wdhd1, Wdr24, Wdr26, Wdr36, Wdr45b, Wdr53, Wdr55, Wdr75, Wdr77, Wdr82, Wdr83, Wdsub1, Wee1,
Whrn, Wipf1, Wipf2, Wipf3, Wiz, Wnk4, Wnt11, Wnt3, Wnt5b, Wrn, Wsb1, Wtap, Wtip, Wwc2, Wwox, Xbp1, Xpnpep3, Xpo1, Xpo4, Xpo5, Xpo7, Xrcc2, Xrcc3, Xrn1, Xtbd1,
Xxylt1, Yaf2, Yap1, Yars1, Yars2, Ybx1, Yeats2, Yeats4, Yes1, Yif1b, Yipf3, Yipf4, Yjefn3, Yme1l1, Ypel4, Yrdc, Ythdf1, Ythdf2, Ywhab, Ywhah, Ywhaq, Yy1, Zbed3, Zbed4, Zbtb1,
Zbtb11, Zbtb18, Zbtb2, Zbtb21, Zbtb22, Zbtb24, Zbtb25, Zbtb26, Zbtb35, Zbtb38, Zbtb39, Zbtb42, Zbtb44, Zbtb46, Zbtb6, Zbtb7a, Zbtb7b, Zbtb8a, Zbtb8os, Zc3h10, Zc3h15, Zc3h4, Zc3h6, Zc3h7a, Zc3hc1,
Zcchc10, Zcchc2, Zcchc7, Zcwpw1, Zdbf2, Zdhhc16, Zdhhc17, Zdhhc19, Zdhhc2, Zdhhc20, Zdhhc21, Zdhhc5, Zdhhc6, Zfand1, Zfand3, Zfp1004, Zfp119a, Zfp12, Zfp141, Zfp148, Zfp213, Zfp217, Zfp219, Zfp236, Zfp263,
Zfp27, Zfp276, Zfp280b, Zfp292, Zfp316, Zfp326, Zfp354c, Zfp358, Zfp36, Zfp36l2, Zfp418, Zfp422, Zfp423, Zfp503, Zfp512b, Zfp513, Zfp523, Zfp524, Zfp526, Zfp532, Zfp536, Zfp54, Zfp553, Zfp563, Zfp566,
Zfp580, Zfp592, Zfp597, Zfp617, Zfp623, Zfp628, Zfp639, Zfp644, Zfp646, Zfp655, Zfp664, Zfp668, Zfp68, Zfp691, Zfp696, Zfp706, Zfp707, Zfp708, Zfp709, Zfp740, Zfp760, Zfp768, Zfp771, Zfp784, Zfp787,
Zfp811, Zfp827, Zfp839, Zfp84, Zfp865, Zfp879, Zfp882, Zfp938, Zfp948, Zfp949, Zfp959, Zfp960, Zfp975, Zfp988, Zfp991, Zfpl1, Zfr, Zfyve21, Zfyve27, Zgrf1, Zhx3, Zic4, Zic5, Zkscan17, Zkscan2,
Zmym2, Zmym4, Zmym5, Zmym6, Zmynd12, Zmynd19, Znfx1, Znhit1, Znrf1, Znrf3, Zpbp, Zpld2, Zrsr2, Zrsr2-ps1, Zscan2, Zscan29, Zxdc, Zyg11a, Zzz3
